microRNA set: negative regulation of cholesterol biosynthetic process (GO:0045541)
Species: Homo sapiens
Database: miEAA, GO Annotations indirect mature

microRNAs (25):
hsa-miR-10a-5p, hsa-miR-10b-5p, hsa-miR-16-5p, hsa-miR-17-5p, hsa-miR-181b-5p, hsa-miR-1908-5p, hsa-miR-192-5p, hsa-miR-197-3p, hsa-miR-199a-3p, hsa-miR-199a-5p, hsa-miR-206, hsa-miR-218-5p, hsa-miR-30a-5p, hsa-miR-30b-5p, hsa-miR-30c-5p, hsa-miR-30d-5p, hsa-miR-30e-5p, hsa-miR-326, hsa-miR-34a-5p, hsa-miR-377-3p, hsa-miR-378a-3p, hsa-miR-484, hsa-miR-615-3p, hsa-miR-93-3p, hsa-miR-93-5p
